Gene set: Scheuermann disease
Species: Homo sapiens
Database: Enrichr library Rare Diseases AutoRIF ARCHS4 Predictions
Set type: genes associated with a disease
Resource: https://amp.pharm.mssm.edu/geneshot/

Genes (200):
CTDSP1, TAP1, ANXA11, ADAM8, TNFRSF14, CORO1A, EMILIN2, NLRC5, PTPN6, FGR, IL17RA, IFI30, RHOG, NOD2, CYTH1, CD53, MVP, OGFR, NFAM1, RELB, CSF2RB, EHD1, ARHGAP45, TLR8, TMEM127,
MYO1G, TICAM1, VASP, DOCK2, ADORA2A, LGALS9, LILRB1, PLCB2, ARHGEF1, IRF1, HCK, IRF9, FCGRT, RNF19B, TBXAS1, NCF4, STXBP2, RAPGEF1, MX2, FERMT3, ARRB2, ARHGAP4, TFEB, ELL, TMBIM1,
TEP1, CSK, PTAFR, RPS6KA1, KCNQ1, AP5B1, SPI1, CCR1, SLC43A2, APBB1IP, PLEKHO1, ADA2, ITM2B, TNIP1, SIGLEC1, TRAF1, WAS, OAS1, SLC15A3, UNC93B1, MYO9B, ARHGAP30, TYROBP, AOAH, TYK2,
SQOR, TLR2, HLA-DRB1, PLEKHO2, IL6R, EHBP1L1, WIPF1, CTSZ, PPP1R18, STK40, KLF13, CEBPB, GRN, LAP3, EFHD2, LRRC25, NCF1, PARP10, SIGLEC9, TCIRG1, IRF5, LILRB2, CDC42SE1, MOB3A, ABTB1,
THEMIS2, LAPTM5, NCF2, ACSL1, HLA-A, TOM1, NUCB1, ITGAX, HLA-B, MPEG1, FMNL1, OSCAR, SBNO2, GNAI2, NCKAP1L, MGAT1, CD4, TPP1, MAN2B1, PILRA, TYMP, PARP12, CTSS, CD68, CCR5,
TNFRSF1B, RXRA, MYD88, GAK, STX11, IL10RA, TNFAIP2, CYBA, MYO1F, ARAP1, NADK, HLA-DMB, GBP2, GMIP, SMAP2, SIPA1, PARP14, PRKCD, ALOX5, GRK2, ARHGAP27, HLA-C, SHKBP1, IRF7, HCLS1,
LCP1, NCF1C, PIK3R5, SH3BP1, ADGRE5, C5AR1, FCER1G, IFNGR2, NFKB2, PTK2B, CTSH, SASH3, IL4R, GPSM3, NPL, ELF4, LRP10, AQP9, SIRPA, RASSF5, LITAF, LSP1, AKNA, VAV1, APOBR,
NINJ1, PIK3AP1, BCL3, APOL3, SUN2, NCF1B, TRIM25, HLA-E, C1QC, VSIR, LYN, DHX58, LCP2, SLC7A7, PIK3CD, PPM1M, SECTM1, SELPLG, LILRB3, LILRB4, DENND1C, STAT6, CYTH4, RIN3, TGFB1
